GO term: negative regulation of mitotic metaphase/anaphase transition
Species: Rattus norvegicus
Database: Gene Ontology annotations
Description: Any process that stops, prevents, or reduces the frequency, rate or extent of the cell cycle process in which a cell progresses from metaphase to anaphase during mitosis, triggered by the activation of the anaphase promoting complex by Cdc20/Sleepy homolog which results in the degradation of Securin.
Identifier: GO:0045841
Synonyms: down regulation of mitotic metaphase/anaphase transition; down-regulation of mitotic metaphase/anaphase transition; downregulation of mitotic metaphase/anaphase transition
Parent terms: is a regulation of mitotic metaphase/anaphase transition; is a negative regulation of mitotic nuclear division; is a negative regulation of mitotic cell cycle phase transition; is a negative regulation of metaphase/anaphase transition of cell cycle; is a negative regulation of mitotic sister chromatid separation
Regulates: negatively regulates metaphase/anaphase transition of mitotic cell cycle
Child terms with annotated genes: mitotic spindle assembly checkpoint signaling (23)
Aspect: biological process
Evidence codes: IEA electronic annotation; ISO sequence orthology

Genes annotated directly (3):
- Usp44 (ubiquitin specific peptidase 44): involved in, IEA; ISO
- Fbxo5 (F-box protein 5): involved in, ISO
- Rad21 (RAD21 cohesin complex component): involved in, IEA; ISO

Further genes annotated to more specific terms (23):
- Apc (APC regulator of WNT signaling pathway)
- Atm (ATM serine/threonine kinase)
- Birc5 (baculoviral IAP repeat-containing 5)
- Bub1 (BUB1 mitotic checkpoint serine/threonine kinase)
- Bub1b (BUB1 mitotic checkpoint serine/threonine kinase B)
- Cenpe (centromere protein E)
- Haspin (histone H3 associated protein kinase)
- Ik (IK cytokine)
- Khdc3 (KH domain containing 3, subcortical maternal complex member)
- Klhl22 (kelch-like family member 22)
- Kntc1 (kinetochore associated 1)
- Mad1l1 (mitotic arrest deficient 1 like 1)
- Mad2l1 (mitotic arrest deficient 2 like 1)
- Plk1 (polo-like kinase 1)
- Spdl1 (spindle apparatus coiled-coil protein 1)
- Tex14 (testis expressed 14, intercellular bridge forming factor)
- Tpr (translocated promoter region, nuclear basket protein)
- Trip13 (thyroid hormone receptor interactor 13)
- Ttk (Ttk protein kinase)
- Zfp207 (zinc finger protein 207)
- Zw10 (zw10 kinetochore protein)
- Zwilch (zwilch kinetochore protein)
- Zwint (ZW10 interacting kinetochore protein)
